# protein localization to ciliary membrane

Organism: Macaca mulatta
Source: Gene Ontology annotations
Aspect: biological process
Evidence codes: IEA electronic annotation

A process in which a protein is transported to, or maintained in, a location within a ciliary membrane.

Genes annotated directly: involved in, IEA (8):
BLOC1S6 EXOC4 EXOC7 GGA1 IFT20 RABEP1 TRIP11 WDR19

Further genes annotated to more specific terms (3):
- ARL13A (ADP ribosylation factor like GTPase 13A)
- ARL13B (ADP ribosylation factor like GTPase 13B)
- BBIP1 (BBSome interacting protein 1)

Identifier: GO:1903441
Synonyms: protein localisation in ciliary membrane; protein localisation to ciliary membrane; protein localization in ciliary membrane
Parent terms: is a protein localization to cilium; is a protein localization to membrane; is a protein localization to cell periphery
Child terms with annotated genes: receptor localization to non-motile cilium (3)
